Epidermis
Mus musculus, miEAA, miRWalk Organs mature

microRNAs (5):
- mmu-miR-125a-5p
- mmu-let-7a-5p
- mmu-miR-125b-5p
- mmu-let-7e-5p
- mmu-miR-128-3p
